# spinal cord disease

Organism: Rattus norvegicus
Source: Alliance of Genome Resources disease annotations
Further genes annotated only to more specific terms: 403
Evidence codes: IDA direct assay; IEA electronic annotation; IEP expression pattern; IMP mutant phenotype

Pathologic conditions which feature SPINAL CORD damage or dysfunction, including disorders involving the meninges and perimeningeal spaces surrounding the spinal cord. Traumatic injuries, vascular diseases, infections, and inflammatory/autoimmune processes may affect the spinal cord.

Associated genes (262):
- Icam1: implicated, IMP PMID:8627308
- Foxo3: marker, IEP PMID:22930444
- Il6: marker, IEP PMID:29691718; IEP PMID:30327453 | implicated, IDA PMID:27085942 | marker via orthology, IEA based on IL6 (Hsa)
- Tnfrsf1a: marker, IEP PMID:16083358; IEP PMID:21224756
- Mfn2: marker, IEP PMID:26079325; IEP PMID:28404953
- Ager: marker, IEP PMID:20195207
- Mfn1: marker, IEP PMID:26079325; IEP PMID:26981103
- Il10: marker, IEP PMID:29691718
- Tnc: marker, IEP PMID:11085900
- Anxa1: marker, IEP PMID:15248295 | implicated via orthology, IEA based on ANXA1 (Hsa)
- Mtor: implicated, IMP PMID:20678995
- Lep (leptin): marker, IEP PMID:19777863
- Napepld: marker, IEP PMID:18930143
- Sod1: implicated via orthology, IEA based on SOD1 (Hsa)
- Epha7: implicated, IMP PMID:16983667
- Lum (lumican): marker, IEP PMID:18482974
- Ntrk1: marker, IEP PMID:18585435
- Cspg4 (chondroitin sulfate proteoglycan 4): marker via orthology, IEA based on CSPG4 (Hsa) | implicated, IDA PMID:22042562
- Slit2: marker, IEP PMID:19783284; IEP PMID:27893610
- Jun: implicated, IDA PMID:21132399
- Vim: marker, IEP PMID:21250919
- Cdkn1b: implicated, IDA PMID:18319192
- Ccl2: marker, IEP PMID:15855648
- Capzb: marker, IEP PMID:20141154
- Tug1: marker, IEP PMID:30287503
- Rbmx: marker, IEP PMID:23180094
- Crh: marker, IEP PMID:20458328
- Atg5: marker, IEP PMID:25040536
- Pon1: implicated, IDA PMID:12897486
- Epor: marker, IEP PMID:15792521
- Esr1: marker, IEP PMID:25105782
- Rela (RELA proto-oncogene, NF-kB subunit): implicated, IMP PMID:17918744
- Casp12: marker, IEP PMID:19215662 | implicated, IDA PMID:26884858
- Adora1: marker, IEP PMID:17853654 | implicated, IMP PMID:18289533; IDA PMID:20065990
- Apex1: marker, IEP PMID:18637713
- Hrh3: implicated, IDA PMID:16671478
- Nos2: marker, IEP PMID:17287083
- Sigmar1 (sigma non-opioid intracellular receptor 1): marker, IEP PMID:36373991
- Atp2a2: marker, IEP PMID:21930674
- Atp2a1: marker, IEP PMID:21930674
- Endog: marker, IEP PMID:16689664
- Ccr2: marker, IEP PMID:18338959
- Csf2: implicated via orthology, IEA based on CSF2 (Hsa)
- Cttn: marker, IEP PMID:40044957
- Irf1: marker, IEP PMID:11723173
- Cav1: marker, IEP PMID:17275798
- Foxp3: marker, IEP PMID:30287503
- Itgam: marker, IEP PMID:19457130
- Hspb1: marker, IEP PMID:12098653; IEP PMID:30287503
- Aqp1: marker, IEP PMID:18248364; IEP PMID:21092735
- Hif1a: marker, IEP PMID:21092735
- Nfkbia: marker, IEP PMID:21134362
- Chl1: marker, IEP PMID:21337374
- Nkx6-1: implicated, IMP PMID:18687784
- Nqo1: marker, IEP PMID:24747453; IEP PMID:28881715
- Egr1: marker, IEP PMID:20675054
- Amigo3: marker, IEP PMID:23613963
- Bnip3l: marker, IEP PMID:23637053
- Casp9: marker, IEP PMID:21748659 | implicated, IDA PMID:27339639
- Cnr2: marker, IEP PMID:18930143
- Vwf: marker, IEP PMID:25771801
- Lrp5: marker, IEP PMID:24090150
- Adra1a: marker, IEP PMID:16524515
- Pdcd1lg2: marker, IEP PMID:29665726
- Adipoq: marker via orthology, IEA based on ADIPOQ (Hsa)
- Epo: implicated via orthology, IEA based on EPO (Hsa) | marker, IEP PMID:15792521
- Faslg: marker via orthology, IEA based on FASLG (Hsa)
- Ntrk2: marker, IEP PMID:25476166 | implicated, IMP PMID:20597685; IDA PMID:22027236
- Nos1: marker, IEP PMID:19291395 | implicated, IMP PMID:20633123
- Tnfrsf1b: implicated via orthology, IEA based on TNFRSF1B (Hsa) | marker, IEP PMID:21224756
- Ulk1: marker, IEP PMID:25040536
- Id2: marker, IEP PMID:11746449
- Atg7: marker, IEP PMID:25040536
- Cxcl10: marker, IEP PMID:19170890
- mt-Nd3: implicated, IMP PMID:20438613
- Smurf1: marker, IEP PMID:23595775
- Flt1: marker, IEP PMID:17409380
- Aif1: marker, IEP PMID:17158026
- Casp1: implicated, IDA PMID:18367607
- Ncf2: marker, IEP PMID:14644473
- Ensa: marker, IEP PMID:16344894
- Irf5: marker, IEP PMID:24968269
- Bmp4: implicated via orthology, IEA based on BMP4 (Hsa) | implicated, IDA PMID:23770801
- Ccne1: marker, IEP PMID:16759516
- Ngfr: implicated, IMP PMID:23748892 | marker, IEP PMID:11223160
- Mapt: marker, IEP PMID:22052241
- Bcl2 (BCL2, apoptosis regulator): marker, IEP PMID:27256506
- Eif5a: marker, IEP PMID:23238062
- Ntf3: implicated via orthology, IEA based on NTF3 (Hsa)
- Nox4: marker, IEP PMID:27998200
- Rad21: marker, IEP PMID:33741460
- Ccl12: marker, IEP PMID:9698165
- Anxa2: marker, IEP PMID:15248295
- Serpinc1: implicated via orthology, IEA based on SERPINC1 (Hsa)
- Map2: implicated, IDA PMID:21704982
- Anxa5: marker, IEP PMID:15248295
- Cdk1: marker, IEP PMID:19672039
- Bdnf: implicated via orthology, IEA based on BDNF (Hsa) | implicated, IDA PMID:24551172 | marker, IEP PMID:19203225
- Thbs1: marker, IEP PMID:19719963
- Cyba: marker, IEP PMID:16345062
- Pten: marker, IEP PMID:28601045
- Ryr1: implicated, IDA PMID:27998200
- Tgfb2 (transforming growth factor, beta 2): implicated, IMP PMID:15145083
- Adora2a: marker, IEP PMID:17559837
- Kcnk2: implicated, IDA PMID:22425721
- Tgfb1: implicated, IMP PMID:15145083
- Tlr2: marker, IEP PMID:24966901
- Nefm: implicated, IDA PMID:18772508
- Fadd: marker, IEP PMID:23574812
- Ccr1: marker, IEP PMID:21332278
- Casp3: implicated, IMP PMID:18378144; IDA PMID:27339639 | marker, IEP PMID:21748659; IEP PMID:27256506
- Ptprz1: implicated, IDA PMID:15016081 | marker, IEP PMID:12895450; IEP PMID:18065151
- Gapdh (glyceraldehyde-3-phosphate dehydrogenase): implicated, IDA PMID:27256506
- Cd274: marker, IEP PMID:29665726
- Cxcl1: marker, IEP PMID:9698165
- Robo1: marker, IEP PMID:27893610
- Siah1: implicated, IDA PMID:27256506
- Tacr1 (tachykinin receptor 1): implicated, IMP PMID:18945947
- Mmp2: marker, IEP PMID:24436993
- Gja1: marker, IEP PMID:24183749 | implicated, IMP PMID:23403365
- Il4r: marker, IEP PMID:20623539
- Thbd: implicated via orthology, IEA based on THBD (Hsa)
- Fgf2: marker, IEP PMID:17244329; IEP PMID:24968269
- Hmox1: marker, IEP PMID:23943397
- Bax: marker, IEP PMID:27256506
- Anp32b: marker, IEP PMID:25034417
- Epha4: marker, IEP PMID:17418490 | implicated, IMP PMID:17970742
- Fas: implicated via orthology, IEA based on FAS (Hsa) | implicated, IDA PMID:17703359 | marker, IEP PMID:17518537; IEP PMID:29738767
- Mir21: implicated, IMP PMID:31102912
- Efnb2: marker, IEP PMID:12944508; IEP PMID:33794069
- Id1: marker, IEP PMID:11746449
- Elane: implicated, IMP PMID:9675307
- F2: marker, IEP PMID:16344894
- Ppargc1a: implicated, IDA PMID:22208735
- Mir411: marker, IEP PMID:29738767
- Dab2: marker, IEP PMID:17317100
- Kmo: marker, IEP PMID:26524415
- Gpx3: marker, IEP PMID:21559420
- Apaf1: marker, IEP PMID:21748659
- Top2a: marker, IEP PMID:40789519
- Cd163: marker, IEP PMID:23775900
- Myrf: implicated, IDA PMID:27370227
- Dcc: marker, IEP PMID:16998900
- Egfr: marker, IEP PMID:21402118 | implicated, IMP PMID:20869112
- Ntf4: marker, IEP PMID:25476166
- Nefh: marker, IEP PMID:32168135 | implicated, IDA PMID:18772508
- Kif3b (kinesin family member 3B): marker, IEP PMID:23093447
- Mir17: implicated, IMP PMID:31115018
- Xdh: marker, IEP PMID:1649310
- Hsp90ab1: marker, IEP PMID:24499940
- Hmgb1: marker, IEP PMID:20195207
- Nrg1: implicated, IDA PMID:20734425
- Vegfa: marker, IEP PMID:21092735
- Hmgcs1: marker, IEP PMID:20399821
- Slc7a5: marker, IEP PMID:19388351
- Sox2: marker, IEP PMID:23169458
- Map3k5: marker, IEP PMID:10331432
- Bcan: marker, IEP PMID:15016081
- Fn1: implicated via orthology, IEA based on FN1 (Hsa)
- Mir214: marker, IEP PMID:30287503
- C1qb (complement C1q B chain): marker, IEP PMID:16345062
- Kdm6b (lysine demethylase 6B): marker, IEP PMID:22578249
- Nefl: implicated, IDA PMID:18772508
- Nfe2l2: implicated, IDA PMID:24747453
- Rgma: implicated, IMP PMID:16585268
- Ppard: marker, IEP PMID:20058304
- Aqp4: marker, IEP PMID:21092735
- Il1rn: marker via orthology, IEA based on IL1RN (Hsa) | implicated, IDA PMID:16038625
- Id3: marker, IEP PMID:11746449
- Gjc2: marker, IEP PMID:26415641
- Olig2: implicated, IMP PMID:22173726
- Tert: marker, IEP PMID:23793903 | implicated via orthology, IEA based on TERT (Hsa)
- Eno2: marker, IEP PMID:18343116
- Mif: marker, IEP PMID:15067555
- Fis1: marker, IEP PMID:25595990; IEP PMID:26079325
- Trpm4: marker, IEP PMID:19169264; IEP PMID:25763638
- Traf7: marker, IEP PMID:30100091
- Rhoa: marker, IEP PMID:27893610
- Map1lc3a: marker, IEP PMID:23637053; IEP PMID:23852559; IEP PMID:24559459
- Cr2: marker, IEP PMID:26502875
- Scn3a: implicated, IDA PMID:16109750; IDA PMID:16718433
- Gap43: marker, IEP PMID:24968269
- Vhl: implicated, IDA PMID:20125055
- Adcy3: marker, IEP PMID:24970286
- Rpsa (ribosomal protein SA): marker, IEP PMID:19196078
- Ngf: marker, IEP PMID:16915089 | implicated, IMP PMID:12499054
- Capn1: implicated, IMP PMID:23102374
- Fgfr2: marker, IEP PMID:28981091
- Lrp1 (LDL receptor related protein 1): implicated, IDA PMID:23867460
- Pde4d: marker, IEP PMID:24970286
- Ppp1r15a: marker, IEP PMID:17578450
- Csf3: implicated via orthology, IEA based on CSF3 (Hsa)
- Parp1: marker, IEP PMID:21748659
- Ccnh: marker, IEP PMID:21710280
- Brca2: marker, IEP PMID:21748659
- Esr2: marker, IEP PMID:25105782
- Pla2g2a: marker, IEP PMID:19306380
- Adamts13: marker, IEP PMID:22425718
- Gsta4: marker, IEP PMID:22160604
- Fkbp1b: implicated, IDA PMID:27998200
- Itih4: marker, IEP PMID:21559420
- Adarb1: implicated, IDA PMID:20456005
- Pdcd1: marker, IEP PMID:29665726
- Klk6: marker via orthology, IEA based on KLK6 (Hsa) | marker, IEP PMID:16987227
- Got2: marker, IEP PMID:27150525
- Cdk19: marker, IEP PMID:18008145
- Dusp1: marker, IEP PMID:18630599; IEP PMID:19383246
- Epha3: marker, IEP PMID:16083359
- Bambi (BMP and activin membrane-bound inhibitor): marker, IEP PMID:28035406
- Becn1: marker, IEP PMID:23852559; IEP PMID:24559459
- Gfap: marker, IEP PMID:21250919; IEP PMID:24968269
- Apoe: implicated via orthology, IEA based on APOE (Hsa) | marker, IEP PMID:30036659
- Ptgs2: marker, IEP PMID:18606213
- Mrc1: marker, IEP PMID:24968269
- Shh: implicated, IMP PMID:24837681
- Bmp2 (bone morphogenetic protein 2): implicated, IDA PMID:23770801
- Tp53: marker, IEP PMID:23595775
- Ghsr: implicated, IMP PMID:25261791
- Adcyap1: implicated, IDA PMID:15913892 | marker, IEP PMID:15698618
- Nlk: marker, IEP PMID:24395089
- Mdm2: marker, IEP PMID:23595775
- Bnip3 (BCL2 interacting protein 3): marker, IEP PMID:23637053
- Kdr: marker, IEP PMID:17409380
- Crp: implicated, IDA PMID:22404382
- Mir494: implicated, IDA PMID:28601045
- Trpa1: marker, IEP PMID:21367919
- Ptgs1: marker, IEP PMID:11063829 | implicated, IMP PMID:17184185
- Erbb3: marker, IEP PMID:11797086
- Acan: marker, IEP PMID:14769391
- Nos3 (nitric oxide synthase 3): marker, IEP PMID:17287083; IEP PMID:29323048
- Abcc8: marker via orthology, IEA based on ABCC8 (Hsa) | marker, IEP PMID:25763638 | implicated, IMP PMID:20410530
- Il18: implicated, IDA PMID:18367607 | marker, IEP PMID:23140983
- Gper1: implicated, IMP PMID:22975889
- Socs2: marker, IEP PMID:11723173
- Cnr1: marker, IEP PMID:18930143
- Gdnf: marker, IEP PMID:36914965 | implicated via orthology, IEA based on GDNF (Hsa)
- Mpo: marker, IEP PMID:22986158
- Mmp9: marker, IEP PMID:25763638
- Ppp1cc: marker, IEP PMID:29033188
- Tnf: implicated, IMP PMID:20633123
- Cdc42 (cell division cycle 42): marker, IEP PMID:15736231
- Map1b: marker, IEP PMID:17880387
- Ephb2: marker, IEP PMID:12944508 | implicated, IMP PMID:33794069
- Il1r1: marker, IEP PMID:16456668
- Ctss: marker, IEP PMID:16344894
- Il4: implicated, IMP PMID:20623539
- Jak2: implicated, IMP PMID:23274522
- Ccnd3: marker, IEP PMID:18008145
- Grk6: marker, IEP PMID:23359120
- Ifnb1: marker, IEP PMID:20109445 | implicated via orthology, IEA based on IFNB1 (Hsa)
- Hgf: implicated via orthology, IEA based on HGF (Hsa) | implicated, IDA PMID:17549731 | marker, IEP PMID:17549731
- Rara: marker, IEP PMID:16420438
- Akt1: marker, IEP PMID:20678995
- Xylt1 (xylosyltransferase 1): implicated, IMP PMID:18765417
- Atm: marker, IEP PMID:21748659
- Kcnj10: marker, IEP PMID:20375134
- Met: marker, IEP PMID:17549731
- Ntrk3: marker, IEP PMID:18585435
- Tbp: marker, IEP PMID:24710803
- Il1b: marker, IEP PMID:16038625; IEP PMID:29691718 | implicated, IDA PMID:23209732
- Ankrd1: marker, IEP PMID:17610582
- Fgf1: implicated, IDA PMID:20488178; IDA PMID:8662542 | implicated via orthology, IEA based on FGF1 (Hsa)

Identifier: DOID:319
Synonyms: Myelopathies; Myelopathy; spinal cord diseases; Spinal Cord Disorder; spinal cord disorders
Parent terms: is a central nervous system disease
Child terms with annotated genes: myelomeningocele (1); spinal muscular atrophy (54); Stiff-Person syndrome (3); myelitis (30); syringomyelia (1); amyotrophic lateral sclerosis (159); Spinal Cord Neoplasms (4); primary cerebellar degeneration (216)
